# Papillary cystadenocarcinoma

Organism: Homo sapiens
Source: Enrichr library Rare Diseases GeneRIF ARCHS4 Predictions
Set type: genes associated with a disease
Resource: https://www.ncbi.nlm.nih.gov/gene/about-generif

Genes (200):
ABCC1, ACTN1, ACTN4, ADAM15, AKT1, AKT1S1, ANKRD52, APH1A, ARHGEF16, ARHGEF5, B3GNT3, BAIAP2L1, BCAR1, BCL9L, BLTP2, CALR, CANT1, CAPN1, CAPN2, CAPNS1, CARM1, CBLC, CD2AP, CDC42BPB, CDC42BPG,
CDH1, CDH3, CENPB, CEP170B, CHPF2, CLDN7, CLTC, CLUH, CNOT1, CNOT12, CTNNA1, CTNND1, CYFIP1, DNM2, DSG2, EHD4, EIF3B, EIF4G1, EIF4H, ELMO3, EPHA2, EPS8L2, ERF, ETF1, F11R,
FAM120A, FERMT1, FLII, FLNA, FLNB, GALNT3, GANAB, GATAD2A, GCN1, GIPC1, GJB3, GJB5, GNA11, GNB2, GNG12, GPR107, HDGF, HDLBP, HNRNPL, HNRNPUL1, HUWE1, ICMT, INCENP, INF2, INTS1,
IPO7, IRAK1, IRF6, ISY1-RAB43, ITGA2, ITGA3, ITGB1, ITPR3, JUP, KDM5C, KHSRP, KLF5, KRT19, LAD1, LAMC1, LAMP1, LASP1, LIMA1, LMNA, LMNB2, LRP10, LRRC59, LSR, MGAT4B, MICALL1,
MINK1, MISP, MLEC, MOGS, MST1R, MYH9, MYO1B, MYO1C, MYO1D, MYO1E, MYO5B, MYOF, NACC1, NDST1, NECTIN1, NFE2L1, NHSL3, NIBAN2, NOP9, P4HB, PCDH1, PCNX3, PDIA3, PERP, PHRF1,
PIEZO1, PKM, PKP3, PLCB3, PLXNB2, PRRC2A, PRSS22, PRSS8, PSMD3, PTBP1, PTPRK, PXN, RAB1B, RAB25, RAB35, RAD23B, RARG, RCC2, RHOC, RPN1, RPS6KA4, RRBP1, S100A11, S100A16, SACK1G,
SACK1H, SCAF1, SCRIB, SDC1, SDC4, SDF4, SEC16A, SEC61A1, SEPTIN9, SERINC2, SHC1, SLC1A5, SLC39A7, SLC4A2, SLC7A1, SLC9A1, SMARCD2, SMG5, SNX33, SP1, SPINT1, ST14, STK24, SUPT6H, SURF4,
SZRD1, TACSTD2, TAOK2, TINAGL1, TJP2, TM9SF3, TMBIM1, TMEM54, TMEM63B, TNFRSF12A, TPD52L2, TPM4, TRAF7, TRIM28, TRIP12, U2AF2, UBE2Z, UBE3C, UPF1, VANGL1, VCP, WDR1, YKT6, ZDHHC5, ZFP91
